Phenotype: failure of neuromuscular synapse presynaptic differentiation
Species: Mus musculus
Database: Mouse Genome Informatics, Mammalian Phenotype annotations of single-gene genotypes
Description: inability of nerve terminals to find target and/or form terminal arbors for synaptic transmission at the neuromuscular synapse
Identifier: MP:0001054
Synonyms: failure of neuromuscular synapse pre-synaptic differentiation
Parent terms: is a abnormal neuromuscular synapse morphology

Genes whose perturbation gives this phenotype (4):
- Lamb2 (laminin, beta 2): Lamb2<tm1Jrs>/Lamb2<tm1Jrs> PMID:7885444
- Musk (muscle, skeletal, receptor tyrosine kinase): Musk<tm1Gdy>/Musk<tm1Gdy> PMID:8653786
- Agrn (agrin): Agrn<tm4Jrs>/Agrn<tm4Jrs> PMID:20498043
- Lrp4 (low density lipoprotein receptor-related protein 4): Lrp4<mitt>/Lrp4<mitt> PMID:17119023; Lrp4<mte>/Lrp4<mte> PMID:17119023; Lrp4<tm2Her>/Lrp4<tm2Her> PMID:23986861
